BL2602 (MED24)
Homo sapiens, Harmonizome dataset NURSA Protein Complexes

Set type: protein complex
Association: protein-protein complex associations by identification of protein in complex recovered using IP-MS
Measurement: protein complex by immuno-precipitation followed by mass spectrometry

Genes (81):
ACTG2 ANLN C4B CHERP CRY2 DDX17 DDX39A DDX3Y DDX46 DDX5 DDX52 DHX15 DSP EIF4A2 EIF4A3 ELOA FIP1L1 GTF2I GTF3C4 HCFC1 HNRNPK HNRNPM HNRNPU HSP90AB1 HSPA1B
HSPA2 HSPA5 HSPA6 HSPA8 HSPD1 KIF23 KIFC1 MAD1L1 MATR3 NACC1 NOLC1 NOP56 NUMA1 PCBP1 PCBP2 PCBP3 PER1 POLR1A POLR1C PPP5C PRPF40A PUF60 RACGAP1 RAD51AP1 RBM26
RBM39 RBMX RCN1 RFC2 RFC4 RFC5 RPRD2 SMARCA5 SNRPG SP1 SPTBN1 SYNE2 TACC3 TARDBP TCOF1 TJAP1 TOP2A TPR TPX2 TRIP13 TTK TUBA1C TUBA3E TUBB TUBB2A
TUBB4B TUBB6 TUBB7P WDFY3 WRNIP1 ZBTB43
